DESONIDE
Homo sapiens, DSigDB

Evidence: text mining of abstracts

Genes named with it (6):
- CYLD (CYLD lysine 63 deubiquitinase): PMID 23163535, 21308805, 23316723, 24019291, 20062853, 24291009
- DSC2 (desmocollin 2): PMID 24094251, 22465823, 24019291, 20815396, 20961100
- LYZ (lysozyme): PMID 23083720, 21033745, 23473072, 22862304, 20433160, 21858781
- PVALB (parvalbumin): PMID 23388390, 23297402, 20156445, 20476740, 20961100
- SEPTIN7 (septin 7): PMID 21497764, 21497764, 20951708, 22144691, 22144691
- SOD1 (superoxide dismutase 1): PMID 21819056, 20229538, 24530898, 21292036, 20509910
